# maintenance of transcriptional fidelity during transcription elongation by RNA polymerase II

Organism: Mus musculus
Source: Gene Ontology annotations
Aspect: biological process
Evidence codes: IBA biological aspect of ancestor

Suppression of the occurrence of transcriptional errors, such as substitutions and/or insertions of nucleotides that do not correctly match the template base, during the process of transcription elongation from an RNA polymerase II promoter.

Genes annotated directly (1):
- Polr2i (polymerase (RNA) II (DNA directed) polypeptide I): involved in, IBA

Identifier: GO:0001193
Synonyms: maintenance of transcriptional fidelity during DNA-dependent transcription elongation from RNA polymerase II promoter; maintenance of transcriptional fidelity during DNA-templated transcription elongation from RNA polymerase II promoter
Parent terms: is a maintenance of transcriptional fidelity during transcription elongation; part of transcription elongation by RNA polymerase II
